glutamatergic postsynaptic density (GO:0099573)
Mus musculus, miEAA, GO Annotations indirect mature

microRNAs (9):
mmu-miR-136-5p, mmu-miR-146a-5p, mmu-miR-146b-5p, mmu-miR-148a-3p, mmu-miR-148b-3p, mmu-miR-152-3p, mmu-miR-340-5p, mmu-miR-541-5p, mmu-miR-758-3p
